Transcription factor: run (runt)
Species: Drosophila melanogaster
Database: TFLink, small-scale evidence

Targets (1):
- sog (short gastrulation): genetic interference [REDfly]; PMID 20965965, 28720706
